# HSF1 (heat shock transcription factor 1)

Organism: Homo sapiens
Source: DoRothEA
Confidence scale: A (highest, curated) to E (lowest, predicted from motifs or co-expression)

Confidence B, negative mode of regulation (1):
- BAG3 (BAG cochaperone 3)

Confidence B, positive mode of regulation (11):
- HPCAL1 (hippocalcin like 1)
- UBB (ubiquitin B)
- NAT1 (N-acetyltransferase 1)
- HSPA4 (heat shock protein family A (Hsp70) member 4)
- DNAH17 (dynein axonemal heavy chain 17)
- NADK (NAD kinase)
- HSPA6 (heat shock protein family A (Hsp70) member 6)
- MKNK2 (MAPK interacting serine/threonine kinase 2)
- HSPA1A (heat shock protein family A (Hsp70) member 1A)
- HSPA1B (heat shock protein family A (Hsp70) member 1B)
- STIP1 (stress induced phosphoprotein 1)
